Organism: Homo sapiens
Source: miEAA, NPInter mature

microRNAs (18):
hsa-miR-3141, hsa-miR-658, hsa-miR-650, hsa-miR-663a, hsa-miR-1908-5p, hsa-miR-490-3p, hsa-miR-194-5p, hsa-miR-3169, hsa-miR-31-3p, hsa-miR-7-2-3p, hsa-miR-4299, hsa-miR-224-3p, hsa-miR-23a-3p, hsa-miR-522-3p, hsa-miR-548b-3p, hsa-miR-3153, hsa-miR-3173-3p, hsa-miR-149-3p

microRNA set: PEX26
